Organism: Canis lupus familiaris
Source: Gene Ontology annotations
Aspect: biological process
Evidence codes: IEA electronic annotation

Genes annotated directly (1):
- BMP4 (bone morphogenetic protein 4): involved in, IEA

GO term: negative regulation of branching involved in ureteric bud morphogenesis
Any process that decreases the rate, frequency or extent of branching involved in ureteric bud morphogenesis, the process in which the branching structure of the ureteric bud is generated and organized. The ureteric bud is an epithelial tube that grows out from the metanephric duct. The bud elongates and branches to give rise to the ureter and kidney collecting tubules.
Identifier: GO:0090191
Parent terms: is a negative regulation of multicellular organismal process; is a regulation of branching involved in ureteric bud morphogenesis; is a negative regulation of morphogenesis of an epithelium
Regulates: negatively regulates branching involved in ureteric bud morphogenesis
